abnormal adenohypophysis morphology
Mus musculus, Mouse Genome Informatics, Mammalian Phenotype annotations of single-gene genotypes

any structural anomaly of the anterior part of the pituitary that secretes a variety of hormones; its function is regulated by the hypothalamus

Identifier: MP:0004163
Synonyms: abnormal adenophysis morphology; abnormal anterior pituitary lobe; abnormal pituitary anterior lobe
Parent terms: is a abnormal pituitary gland morphology
Child terms with annotated genes: absent adenohypophysis (6); small adenohypophysis (19); abnormal somatotroph morphology (21); abnormal lactotroph morphology (16); abnormal gonadotroph morphology (15); abnormal thyrotroph morphology (14); abnormal corticotroph morphology (6); enlarged adenohypophysis (5); adenohypophysis peliosis (1); abnormal adenohypophysis development (39); abnormal folliculo-stellate cell morphology (1); ectopic adenohypophysis (1)

Genes whose perturbation gives this phenotype (26):
- Adamts3 (ADAM metallopeptidase with thrombospondin type 1 motif 3): Adamts3<tm1b(KOMP)Wtsi>/Adamts3<tm1b(KOMP)Wtsi>
- Atcay (ATCAY kinesin light chain interacting caytaxin): Atcay<ji>/Atcay<ji>
- Atg5 (autophagy related 5): Atg5<tm1Nmz>/Atg5<tm1Nmz> PMID:16625204
- Atp11a (ATPase, class VI, type 11A): Atp11a<tm1a(KOMP)Wtsi>/Atp11a<tm1a(KOMP)Wtsi>
- B9d2 (B9 protein domain 2): B9d2<tm1a(EUCOMM)Wtsi>/B9d2<tm1a(EUCOMM)Wtsi>
- Brd2 (bromodomain containing 2): Brd2<em1(IMPC)Wtsi>/Brd2<em1(IMPC)Wtsi>
- Chtop (chromatin target of PRMT1): Chtop<tm1a(EUCOMM)Wtsi>/Chtop<tm1a(EUCOMM)Wtsi>
- Dhx35 (DEAH-box helicase 35): Dhx35<tm1b(EUCOMM)Wtsi>/Dhx35<tm1b(EUCOMM)Wtsi>
- Drd2 (dopamine receptor D2): Drd2<tm1Low>/Drd2<tm1Low> PMID:9247267
- Duox2 (dual oxidase 2): Duox2<thyd>/Duox2<thyd> PMID:17440044
- Gh (growth hormone): Gh<Sma1>/Gh<Sma1> PMID:14726450; Gh<Sma1>/Gh<+> PMID:14726450
- Hesx1 (homeobox gene expressed in ES cells): Hesx1<tm2Jpmb>/Hesx1<tm2Jpmb> PMID:19093031; Hesx1<tm3Jpmb>/Hesx1<tm3Jpmb> PMID:19093031
- Kifbp (kinesin family binding protein): Kifbp<tm1a(KOMP)Wtsi>/Kifbp<tm1a(KOMP)Wtsi>
- Kl (klotho): Kl<kl>/Kl<kl> PMID:9363890
- Npc1 (NPC intracellular cholesterol transporter 1): Npc1<m1N>/Npc1<m1N> PMID:15105438
- Otx2 (orthodenticle homeobox 2): Otx2<tm1Sia>/Otx2<+> PMID:7590242
- Pax8 (paired box 8): Pax8<tm1Pgr>/Pax8<tm1Pgr> PMID:17210747
- Pitx2 (paired-like homeodomain transcription factor 2): Pitx2<tm1Sac>/Pitx2<tm1Sac> PMID:11807026
- Pou1f1 (POU domain, class 1, transcription factor 1): Pou1f1<dw>/Pou1f1<dw> PMID:16556738
- Psph (phosphoserine phosphatase): Psph<tm1a(EUCOMM)Hmgu>/Psph<tm1a(EUCOMM)Hmgu>
- Sh3pxd2a (SH3 and PX domains 2A): Sh3pxd2a<tm1b(EUCOMM)Wtsi>/Sh3pxd2a<tm1b(EUCOMM)Wtsi>
- Slc6a3 (solute carrier family 6 (neurotransmitter transporter, dopamine), member 3): Slc6a3<tm1Mca>/Slc6a3<tm1Mca> PMID:9247269; Slc6a3<tm1Mca>/Slc6a3<tm1Mca> PMID:11320258
- Smpd3 (sphingomyelin phosphodiesterase 3, neutral): Smpd3<tm1Wst>/Smpd3<tm1Wst> PMID:15764706
- Tpst2 (protein-tyrosine sulfotransferase 2): Tpst2<grt>/Tpst2<grt> PMID:7964294
- Wdr11 (WD repeat domain 11): Wdr11<Gt(Ayu21-KBW205)Imeg>/Wdr11<Gt(Ayu21-KBW205)Imeg> PMID:29263200
- Wnt4 (WNT family member 4): Wnt4<tm1Amc>/Wnt4<tm1Amc> PMID:9620855

Further genes annotated to more specific terms (65):
Actn4 am Anxa1 B4galt1 Bmp4 Cacna2d2 Capza2 Cdk4 Cga Chd7 Cirsr Cmip Coro1c Dmd Dmxl2 dwt Egr1 Esr1 Fgf10 Fgfr2 Foxc1 Fshr Fuz Gal Ghrhr
Gsx1 H13 Hhex Hmx2 Hmx3 Insm1 Irs2 Isl1 Lats1 Lep Lhx3 Lhx4 Nkx2-1 Nog Npat Nr5a1 Nsmf Pgap1 Pitx1 Prl Prop1 Rala Rpgrip1l Scg5 Serp1
Six1 Slc20a2 Slc25a20 Sox2 Sox3 Sytl4 tb Tbx19 Tcf7l2 Tcof1 Thrb Tle5 Traf6 Trappc9 Tshr
